Compound: PD183325
Species: Homo sapiens
Database: Probes & Drugs

Targets (5):
- HTR1A (5-hydroxytryptamine receptor 1A): cellular pActivity 7.5
- HTR1D (5-hydroxytryptamine receptor 1D): cellular pActivity 6.35
- HTR2C (5-hydroxytryptamine receptor 2C): cellular pActivity 6.25
- HTR5A (5-hydroxytryptamine receptor 5A): cellular pActivity 8.2
- HTR7 (5-hydroxytryptamine receptor 7): cellular pActivity 8.09
